Gene set: IL9
Species: Homo sapiens
Database: Harmonizome dataset MSigDB Cancer Gene Co-expression Modules
Description: interleukin 9. The protein encoded by this gene is a cytokine that acts as a regulator of a variety of hematopoietic cells. This cytokine stimulates cell proliferation and prevents apoptosis. It functions through the interleukin 9 receptor (IL9R), which activates different signal transducer and activator (STAT) proteins and thus connects this cytokine to various biological processes. The gene encoding this cytokine has been identified as a candidate gene for asthma. Genetic studies on a mouse model of asthma demonstrated that this cytokine is a determining factor in the pathogenesis of bronchial hyperresponsiveness. [provided by RefSeq, Jul 2008] (NCBI Entrez Gene Database, 3578)
Link: http://www.broadinstitute.org/gsea/msigdb/cards/MORF_IL9
Set type: co-expressed gene
Association: gene-gene associations by co-expression of genes across collections of microarray samples
Measurement: gene expression by microarray or RNA-seq

Genes (94):
ADAM7 ADGRB3 AKR1D1 ANGPTL7 ART3 ASTN1 ATG4B ATRNL1 AVP AVPR1A BAAT BMPER BRDT C1orf21 CASQ2 CBLIF CHRNA3 COG7 COX10 CRP CXCR6 CYP1A2 DCAF4 DCC DKFZP586K1520
DMP1 DOC2A EIF2B1 EPHA7 FAM13C FOXN2 FRK FSTL4 GCNT2 GK2 GLRB GPR176 GPR4 HAVCR1 HDAC9 HIPK2 HOXD9 IFNA4 IL18RAP IL9 KCNA3 KCNH1 KCNJ13 KRT37 LCAT
LCT LRRTM2 MATN4 MINAR1 MLLT3 MPHOSPH8 MYBPH NACAD NEU3 NLE1 NLGN4Y ODF2 P2RY6 PDCL PRM2 PRORP RASGRF1 RBM17 RFX1 RPGRIP1 RPGRIP1L SAA4 SCN2A SEC14L2 SERPINC1
SLC2A4 SLCO2A1 SOX3 SPAG8 SPAM1 SSX5 SYT11 TCF15 TCF21 TEKT2 TNNI2 TPH1 TRIM9 UGT2B4 VPS41 WIPF1 ZFY ZNF239 ZNF264
